regulation of immunoglobulin production
Mus musculus, miEAA, miRPathDB GO Biological process mature

microRNAs (6):
mmu-miR-378a-3p, mmu-miR-509-5p, mmu-miR-152-3p, mmu-miR-1960, mmu-miR-148b-3p, mmu-miR-148a-3p
